PMC5346742-oncotarget-07-79637-s004.xlsx-up-regulated genes-GENE SYMBOL
Homo sapiens, Enrichr library Rummagene signatures

Study: PMC5346742
Set type: gene sets mined from supplementary tables of open-access papers
Resource: https://rummagene.com/

Labelled up (44):
- CSRNP2 (cysteine and serine rich nuclear protein 2)
- DHRS2 (dehydrogenase/reductase 2)
- EGR1 (early growth response 1)
- FAM89B (family with sequence similarity 89 member B)
- FOS (Fos proto-oncogene, AP-1 transcription factor subunit)
- GADD45B (growth arrest and DNA damage inducible beta)
- GPX4 (glutathione peroxidase 4)
- H1-10 (H1.10 linker histone)
- H1-2 (H1.2 linker histone, cluster member)
- H2AC18 (H2A clustered histone 18)
- H2AC19 (H2A clustered histone 19)
- H2AC20 (H2A clustered histone 20)
- H2AC21 (H2A clustered histone 21)
- H2AC25 (H2A clustered histone 25)
- H2AC4 (H2A clustered histone 4)
- H2AC8 (H2A clustered histone 8)
- H2AJ (H2A.J histone)
- H2AX (H2A.X variant histone)
- H2BC11 (H2B clustered histone 11)
- H2BC13 (H2B clustered histone 13)
- H2BC5 (H2B clustered histone 5)
- ID1 (inhibitor of DNA binding 1)
- IER3 (immediate early response 3)
- IER5L (immediate early response 5 like)
- IRF7 (interferon regulatory factor 7)
- JUNB (JunB proto-oncogene, AP-1 transcription factor subunit)
- MARCKSL1 (MARCKS like 1)
- MIDN (midnolin)
- MKNK2 (MAPK interacting serine/threonine kinase 2)
- MT1X (metallothionein 1X)
- MT2A (metallothionein 2A)
- NEU1 (neuraminidase 1)
- NFKBIZ (NFKB inhibitor zeta)
- NXF1 (nuclear RNA export factor 1)
- PNPLA2 (patatin like domain 2, triacylglycerol lipase)
- SERTAD1 (SERTA domain containing 1)
- SOCS3 (suppressor of cytokine signaling 3)
- TM7SF2 (transmembrane 7 superfamily member 2)
- TOB1 (transducer of ERBB2, 1)
- TUBB2A (tubulin beta 2A class IIa)
- TUBB3 (tubulin beta 3 class III)
- TUBB4B (tubulin beta 4B class IVb)
- WDR47 (WD repeat domain 47)
- ZFP36 (ZFP36 zinc finger CCCH-type)
